ABHD3 (Homo sapiens): relations recorded in curated interaction databases

ABHD3 interacts with ATP1B3 (BioGRID) [PMID 26186194]; BTNL2 (BioGRID) [PMID 33961781]; CLEC12B (BioGRID) [PMID 33961781]; GP5 (BioGRID) [PMID 33961781]; GP9 (BioGRID) [PMID 33961781]; GPR182 (BioGRID) [PMID 33961781]; GPR45 (BioGRID) [PMID 33961781]; HTR3A (IntAct/BioGRID) [PMID 28514442, 33961781]; HTR3C (BioGRID) [PMID 26186194]; IL17RC (IntAct/BioGRID) [PMID 28514442, 33961781]; KCNA2 (BioGRID) [PMID 33961781]; KLK15 (BioGRID) [PMID 26186194, 33961781]; MAS1 (IntAct/BioGRID) [PMID 28514442, 33961781]; MFSD4A (BioGRID) [PMID 33961781]; OR6T1 (BioGRID) [PMID 33961781]; PTCHD3 (BioGRID) [PMID 33961781]; RXFP1 (BioGRID) [PMID 33961781]; SLC22A4 (BioGRID) [PMID 33961781]; SLC2A12 (BioGRID) [PMID 33961781]; TTYH1 (BioGRID) [PMID 33961781].